visceral heterotaxy 4
Drosophila melanogaster, Alliance of Genome Resources disease annotations

A visceral heterotaxy that is has material basis in heterozygous mutation in the ACVR2B gene on chromosome 3p22.

Identifier: DOID:0051019
Synonyms: HTX4; Visceral Heterotaxy 4, Autosomal
Parent terms: is a visceral heterotaxy
Evidence codes: IEA electronic annotation

Associated genes (1):
- put (punt): implicated via orthology, IEA based on ACVR2B (Hsa)
